# Highly expressed in Fibroblast lung

Organism: Rattus norvegicus
Source: miEAA, Cellular miRNAome Highly expressed mature

microRNAs (12):
- rno-miR-21-5p
- rno-miR-100-5p
- rno-miR-191a-5p
- rno-miR-27a-3p
- rno-miR-92a-3p
- rno-miR-127-3p
- rno-miR-143-3p
- rno-miR-222-3p
- rno-miR-22-3p
- rno-miR-30a-5p
- rno-miR-10a-5p
- rno-let-7c-5p
